Organism: Homo sapiens
Source: Probes & Drugs

Targets (6):
- CSF1R (colony stimulating factor 1 receptor): biochemical pActivity 7.15
- KDR (kinase insert domain receptor): biochemical pActivity 6.45
- KIT (KIT proto-oncogene, receptor tyrosine kinase): biochemical pActivity 8.52
- LCK (LCK proto-oncogene, Src family tyrosine kinase): biochemical pActivity 7.12
- PDGFRA (platelet derived growth factor receptor alpha): biochemical pActivity 8.4
- SRC (SRC proto-oncogene, non-receptor tyrosine kinase): biochemical pActivity 6.93

Compound: PD005343
